DNA-binding transcription factor activity, RNA polymerase II-specific
Macaca mulatta, Gene Ontology annotations

A DNA-binding transcription factor activity that modulates the transcription of specific gene sets transcribed by RNA polymerase II.

Identifier: GO:0000981
Synonyms: RNA polymerase II transcription factor activity, sequence-specific DNA binding; RNA polymerase II transcription factor activity, sequence-specific transcription regulatory region DNA binding; sequence-specific DNA binding RNA polymerase II transcription factor activity
Parent terms: is a DNA-binding transcription factor activity
Child terms with annotated genes: DNA-binding transcription repressor activity, RNA polymerase II-specific (264); DNA-binding transcription activator activity, RNA polymerase II-specific (402); nuclear receptor activity (58)
Aspect: molecular function
Evidence codes: IBA biological aspect of ancestor; IEA electronic annotation; ISS sequence or structural similarity

Genes annotated directly (6):
- ARNT (aryl hydrocarbon receptor nuclear translocator): enables, IBA | contributes to, IEA
- ATF4 (activating transcription factor 4): contributes to, IEA | enables, IEA
- FOSL2 (FOS like 2, AP-1 transcription factor subunit): enables, IBA | contributes to, IEA
- MYC (MYC proto-oncogene, bHLH transcription factor): enables, IEA; IBA; ISS
- NKX3-1 (NK3 homeobox 1): enables, IEA; IBA; ISS
- TFAP2B (transcription factor AP-2 beta): enables, IEA; ISS

Genes annotated directly: enables, IBA; IEA (210):
A0A5F8A5A0, A0A5F8AA05, ALX3, ANHX, ARNT2, ARX, ATF2, BARHL1, BARHL2, BARX1, BARX2, BHLHE41, BMAL2, BSX, CEBPB, CREB1, CREB3, CRX, CUX1, CUX2, DACH1, DLX3, DLX4, DLX5, DLX6,
DMBX1, DPRX, DRGX, DUXB, E2F1, ELF2, EN1, EN2, ESX1, ETS1, EVX1, EVX2, FOXC1, FOXC2, FOXE1, FOXI3, FOXK1, FOXK2, FOXO6, GATA2, GATA3, GATA4, GATA6, GBX1, GBX2,
GCM1, GCM2, GLI1, GSC, GSC2, GSX1, GSX2, HAND1, HES1, HEY1, HEY2, HEYL, HIF1A, HINFP, HMX1, HMX2, HMX3, HNF1B, HOXA1, HOXA10, HOXA11, HOXA13, HOXA2, HOXA3, HOXA4,
HOXA5, HOXA6, HOXA7, HOXA9, HOXB1, HOXB2, HOXB4, HOXB5, HOXB6, HOXB7, HOXB8, HOXC10, HOXC11, HOXC13, HOXC4, HOXC5, HOXC6, HOXC8, HOXD1, HOXD10, HOXD11, HOXD13, HOXD3, HOXD8, IRF1,
IRF3, IRF5, IRX1, IRX4, IRX5, IRX6, ISL2, ISX, JUN, KLF11, KLF2, KLF7, LBX1, LEF1, LEUTX, LHX2, LHX3, LHX5, LHX9, LMX1A, LOC114674875, LYL1, MAZ, MEOX1, MEOX2,
MITF, MKX, MLXIPL, MSX1, MSX2, NANOG, NFATC2, NFIB, NFKB1, NHLH1, NHLH2, NKX1-1, NKX1-2, NKX2-3, NKX2-4, NKX2-6, NKX2-8, NKX3-2, NKX6-1, NPAS2, NPAS4, NR4A2, NR4A3, OLIG2, OTX1,
OTX2, PAX3, PAX4, PAX7, PDX1, PHOX2A, PHOX2B, PITX1, PITX2, PITX3, POU2F3, POU3F1, POU3F2, POU3F4, POU4F1, POU4F2, PROP1, PROX1, PRRX2, RAX, RAX2, RELA, RHOXF1, RHOXF2, RUNX3,
SHOX2, SIX1, SIX2, SIX3, SIX4, SIX5, SMAD1, SMAD3, SNAI3, SOX10, SOX8, SP100, SPI1, STAT2, STAT3, TAL1, TBX20, TBX5, TBXT, TCF15, TCF7L2, TEAD1, TEAD2, TFAP4, TFE3,
TLX1, TLX2, TLX3, USF1, VAX1, VAX2, VENTX, YY1, ZFHX2, ZFHX4

Genes annotated directly: enables, IBA (705):
CASZ1, ZIK1, SALL1, STAT4, SPIC, HIVEP3, MSGN1, LOC704549, ASCL4, E2F4, LOC100429607, TEAD3, ZNF334, ZNF662, NRF1, JUND, GATAD2A, ZNF165, ZNF709, ZNF16, NFYC, NFIX, POU6F2, RFX1, FOXJ3,
ZNF549, ZNF18, KLF10, PAX1, TCF3, FIGLA, PRDM2, MXD4, ZBTB3, ZNF582, SKOR2, ATF6, ATOH7, A0A5F7ZBN3, ZNF420, ZNF160, ZNF19, LOC709453, TFDP2, ZBTB40, ELK3, LOC106994856, KLF15, ELF3, RFX5,
ZKSCAN5, ZNF841, ZNF79, ZNF449, LOC106996929, LOC106993074, ETV3L, EBF2, NFE2L3, ZFP82, ZNF397, A0A5F7ZGY6, LBX2, LOC698459, ZNF2, NEUROG1, ZNF559, FOXE3, LOC106995568, ZNF620, ZNF664, LOC711606, CREB5, ZNF213, ZFP28,
ZFP30, NEUROG2, ZNF677, ZNF140, SSBP2, MSC, ZNF517, LOC709981, ATF1, NFATC3, ZNF311, A0A5F8AQS5, EPAS1, NKX6-3, ERF, HNF1A, ZNF791, ZKSCAN1, LOC715936, TP63, ST18, ZSCAN12, ZNF35, ATF3, TCF23,
ZNF254, MESP1, LOC694388, ZNF573, KLF12, STAT5A, IRF9, ZNF3, SALL3, ZNF697, PRDM4, ZNF554, GATA1, ZBTB21, A0A1D5R2E2, TBX4, ZNF823, NFIC, ZNF552, ZNF875, LOC713528, LOC693803, OSR1, LOC714689, ZBTB11,
SIM2, CEBPE, LOC709314, A0A5F8AUA3, HES7, LOC100429508, KLF1, CREB3L2, ZNF134, FOXQ1, RFX3, ZNF23, LOC719262, FOXO1, ZNF674, CEBPG, ZNF316, TCF21, SKOR1, DACH2, HAND2, PROX2, PURB, ZNF10, ZNF540,
ZNF883, LOC719571, E2F2, SKI, ZNF274, EOMES, MYCN, ELF1, OVOL3, ZNF654, ZKSCAN7, ZNF436, ZKSCAN2, RFX6, CC2D1B, KLF17, ZNF408, ZNF678, ZSCAN9, ZSCAN21, ZNF614, ZNF300, NFE2, ZBTB8B, ZNF543,
HELT, LOC720251, TBX3, ZNF792, POU6F1, ZNF215, ZNF490, LOC106992362, LOC114672301, ZNF878, ZNF829, ZBTB42, FLI1, ZNF143, USF2, ZNF22, JDP2, ZNF595, HLF, DEAF1, ZNF415, ZNF777, ZNF584, ZNF619, ZNF529,
E2F7, NEUROG3, LOC710545, PAX2, ZNF518B, ZFP42, STAT5B, CIC, GABPA, TCF24, MLXIP, ZNF471, ZNF250, FOXL2, MYNN, ZNF530, MXI1, FOSL1, EGR3, SPDEF, SP3, ZNF12, LOC720236, TCF12, ZNF621,
ZNF33B, LOC100425528, NRL, ZFAT, ETV5, ZNF772, ZNF132, ZNF571, GATAD2B, ZIC5, BATF, ZNF211, F7H856, ZNF483, ZNF17, A0A5F8AK28, FOXF1, ZNF136, A0A5F7ZQL2, ZNF146, ZNF502, ZNF501, TBX6, FOXB1, MZF1,
SOX13, LOC720058, TBX2, ATOH1, ZNF80, ZNF24, TCFL5, ZSCAN26, EBF1, LOC696282, ETS2, ZFY, HES3, ATF6B, DMRTA1, SP140, XBP1, A0A5F8AHK3, ZNF331, ZNF304, RELB, ZNF30, ASCL5, TFEC, ZNF596,
BHLHE22, ZNF527, RFX4, GLIS1, SSBP4, MGA, IRF8, F6SH32, ERG, ZNF599, LOC713879, ZNF260, ZNF555, ZNF556, KLF6, ZSCAN31, GLI4, ZSCAN16, HIVEP2, CDC5L, MYOG, ZNF441, TBX19, ZNF583, MXD1,
ZSCAN23, ZNF544, ZNF577, FOXA1, ZNF275, ZNF219, ZSCAN30, LOC114675589, ZNF267, ZNF280B, WT1, DMTF1, TSHZ2, FOXD2, ZNF513, F6VZR6, ZNF689, CPHXL, FOXJ1, SP2, LOC722722, ZNF551, ZNF569, SMAD4, F7HNX0,
ZNF607, TSHZ1, NFATC1, SCRT2, SIM1, F7GBT6, MYB, CREM, ZNF546, ZNF256, ZNF646, ATMIN, OVOL1, RUNX2, TCF7L1, NOTO, ZNF594, SOX6, ZNF354B, LOC702793, SP5, ZNF713, MYT1L, ATF7, FOXF2,
NACC1, ZNF70, BATF2, ZNF174, FOSB, ZBTB18, ZNF836, ZNF343, ELK4, SATB2, MYBL2, RUNX1, BATF3, MIXL1, NOBOX, NFE2L2, ZNF444, MYCL, BACH2, ETV2, ELF4, ZNF205, FOXA2, CC2D1A, ZIM3,
ZNF425, LOC700600, EGR1, LOC100423287, ZFP41, ZEB2, ZNF32, ZNF195, LOC106996139, ZSCAN29, FOXJ2, LOC719951, ZNF451, ZNF354C, ZNF566, TBR1, NEUROD2, ZNF768, CREB3L1, GZF1, ZFP1, TBX22, ZNF181, ZNF669, NFAT5,
ZIC1, ONECUT2, LOC693665, DMRTB1, ZIC3, ZNF655, A0A1D5Q2R6, ZHX2, A0A1D5QN46, SMAD2, ZNF536, ASCL1, ZNF682, SMAD5, CSRNP1, ZSCAN4, ZNF560, ZNF667, ZKSCAN8, EBF3, ETV1, CEBPD, ZBTB9, FOXB2, ONECUT3,
EGR4, ZNF280C, LOC721747, ASCL2, DMRT1, ASCL3, ZNF34, MAFA, KLF14, MYF6, MYT1, LOC100424371, TBX10, MAFB, NFIA, ZIC4, FOS, ZNF252, TBX1, LOC717030, RFX7, ZNF773, ZNF37A, SP6, RBAK,
ZFP14, ZNF782, ELF5, ZNF398, LOC716490, TWIST2, ZNF124, PTF1A, ZNF77, MBTPS2, KLF16, TBX18, SATB1, FOXO4, CARF, ZNF280A, ZNF177, SCX, ZFP37, ZNF341, ZNF217, ZNF835, ZSCAN2, FOXD1, ZNF169,
ZSCAN20, SP9, ZNF74, EHF, ZNF426, MNT, GLI2, HBP1, TSHZ3, OVOL2, BHLHE40, ZNF496, E2F3, KLF13, BACH1, TCF7, RBPJ, ZNF446, ZBTB43, GLIS3, ZSCAN32, LOC720244, NEUROD1, ZNF460, MYBL1,
ZNF283, LOC697042, PAX9, ZNF416, ZBTB1, ZNF778, ZNF14, ZFP69B, ZNF189, DMRT2, SNAI2, ZNF81, ZNF641, TFEB, ZFP90, LOC720388, HES5, ZNF76, NFX1, ZNF287, PAX5, ZNF665, SP4, HES6, ELK1,
ZNF133, ZNF182, PURG, TFDP1, ZSCAN1, LOC716072, NFYA, ZNF852, SCRT1, ZFP57, LOC100425712, ERFL, ZNF516, ZNF680, ZNF670, MAFF, ZNF221, SKIL, TEF, ZNF558, ZSCAN5A, MAFK, NFXL1, E2F8, SSBP3,
REL, LOC106992761, ZNF202, ZNF286A, E2F5, ZNF518A, KLF8, PRDM5, LOC710661, IRF6, KLF9, RBPJL, KLF3, ZNF7, ZNF354A, A0A5F7ZAM7, CREB3L4, ZNF597, ZNF114, FOXS1, CTCF, E2F6, LOC721315, LOC100430953, ZNF75D,
ZHX1, CREBRF, ZNF550, ZNF367, ZBTB47, ZNF280D, ZNF333, LOC694533, MYF5, A0A5F7ZYY7, HOMEZ, DBP, ZNF564, FOXI2, F6XK81, ZNF790, GLI3, MYOD1, ZSCAN18, ZNF789, ONECUT1, SALL4, CREB3L3, FOXN1, ZNF394,
ZNF500, AURKC, OLIG3, SIX6, MYPOP, A0A5F7ZNJ8, OSR2, NEUROD4, BHLHE23, LOC708683, NFE2L1, ZNF121, ZNF8, CSRNP2, ZNF345, FOXD3, LOC714265, ZKSCAN3, PEG3, ZNF154, LOC713783, ZNF557, SMAD9, ZKSCAN4, MAFG,
MLX, ZNF248, ZIC2, ZNF263, NPAS1, LOC711376, MAF, RFX8, LOC701034, LRRFIP1, ZNF696, ZNF135, ZNF236, ZEB1, NACC2, ZNF684, PAX8, ZBTB22, LOC711566, ZNF432, HIVEP1, ZBTB4, ZNF793, ZNF292, HES4,
IRF4, BBX, ZNF180, ZNF891, ZBTB7A, ZNF322, HIC1, LOC698090, SP7, ZBTB48, ETV3, NEUROD6, WIZ, SOX30, MESP2, ZBTB38, ZBTB8A, ZNF142, ZBTB7B, FOXA3, CSRNP3, FOXO3, LOC713120, NPAS3, LOC720434,
PLAGL2, ZSCAN25, ETV4, ZNF846, ZNF853, MXD3, DMRTA2, ZNF589, ZFP92, ZNF184, JUNB, ZNF438, GLIS2, ZHX3, ZNF565, BMAL1, FEV, RFX2, HDX, SALL2, ZBTB7C, FOXI1, ZNF837, ZSCAN22, RLF,
HES2, LOC693860, SP8, ZNF699, ZNF629

Genes annotated directly: enables, IEA; IBA (47):
- NKX2-5 (NK2 homeobox 5)
- EMX2 (empty spiracles homeobox 2)
- POU2F2 (POU class 2 homeobox 2)
- STAT6 (signal transducer and activator of transcription 6)
- NFATC4 (nuclear factor of activated T cells 4)
- NR4A1 (nuclear receptor subfamily 4 group A member 1)
- PAX6 (paired box 6)
- TBX21 (T-box transcription factor 21)
- MEF2D (myocyte enhancer factor 2D)
- NKX2-2 (NK2 homeobox 2)
- LHX8 (LIM homeobox 8)
- VEZF1 (vascular endothelial zinc finger 1)
- KLF4 (KLF transcription factor 4)
- TP73 (tumor protein p73)
- SREBF1 (sterol regulatory element binding transcription factor 1)
- ZFHX3 (zinc finger homeobox 3)
- IRF2 (interferon regulatory factor 2)
- EBF4 (EBF family member 4)
- ISL1 (ISL LIM homeobox 1)
- ZGLP1 (zinc finger GATA like protein 1)
- DLX1 (distal-less homeobox 1)
- IRX2 (iroquois homeobox 2)
- ETV7 (ETS variant transcription factor 7)
- IRX3 (iroquois homeobox 3)
- HIF3A (hypoxia inducible factor 3 subunit alpha)
- NKX2-1 (NK2 homeobox 1)
- LHX6 (LIM homeobox 6)
- PRRX1 (paired related homeobox 1)
- ZNF644 (zinc finger protein 644)
- NKX6-2 (NK6 homeobox 2)
- SREBF2 (sterol regulatory element binding transcription factor 2)
- MEF2A (myocyte enhancer factor 2A)
- LHX1 (LIM homeobox 1)
- LHX4 (LIM homeobox 4)
- EGR2 (early growth response 2)
- MEF2C (myocyte enhancer factor 2C)
- TCF4 (transcription factor 4)
- POU2F1 (POU class 2 homeobox 1)
- LMX1B (LIM homeobox transcription factor 1 beta)
- IRF7 (interferon regulatory factor 7)
- POU5F1 (POU class 5 homeobox 1)
- CLOCK (clock circadian regulator)
- GATA5 (GATA binding protein 5)
- DLX2 (distal-less homeobox 2)
- SRF (serum response factor)
- EMX1 (empty spiracles homeobox 1)
- SP1 (Sp1 transcription factor)

Genes annotated directly: enables, IEA (58):
- ADNP (activity dependent neuroprotector homeobox)
- ALX1 (ALX homeobox 1)
- ALX4 (ALX homeobox 4)
- ARID3C (AT-rich interaction domain 3C)
- BORCS8 (BLOC-1 related complex subunit 8)
- CDX1 (caudal type homeobox 1)
- CDX2 (caudal type homeobox 2)
- CDX4 (caudal type homeobox 4)
- DBX1 (developing brain homeobox 1)
- DBX2 (developing brain homeobox 2)
- ETV6 (ETS variant transcription factor 6)
- FOXN4 (forkhead box N4)
- FOXP3 (forkhead box P3)
- GRHL3 (grainyhead like transcription factor 3)
- HESX1 (HESX homeobox 1)
- HHEX (hematopoietically expressed homeobox)
- HLX (H2.0 like homeobox)
- HNF4A (hepatocyte nuclear factor 4 alpha)
- HOXB13 (homeobox B13)
- HOXB9 (homeobox B9)
- HOXC12 (homeobox C12)
- HOXC9 (homeobox C9)
- HOXD12 (homeobox D12)
- HOXD4 (homeobox D4)
- HOXD9 (homeobox D9)
- HSF1 (heat shock transcription factor 1)
- HSF4 (heat shock transcription factor 4)
- LRRIQ1 (leucine rich repeats and IQ motif containing 1)
- MAX (MYC associated factor X)
- MEIS1 (Meis homeobox 1)
- MNX1 (motor neuron and pancreas homeobox 1)
- NR1H2 (nuclear receptor subfamily 1 group H member 2)
- NR1H3 (nuclear receptor subfamily 1 group H member 3)
- NR2E1 (nuclear receptor subfamily 2 group E member 1)
- NR5A1 (nuclear receptor subfamily 5 group A member 1)
- OTP (orthopedia homeobox)
- PBX1 (PBX homeobox 1)
- PBX2 (PBX homeobox 2)
- PBX3 (PBX homeobox 3)
- PCBP1 (poly(rC) binding protein 1)
- PKNOX1 (PBX/knotted 1 homeobox 1)
- POU3F3 (POU class 3 homeobox 3)
- PRDM12 (PR/SET domain 12)
- RORA (RAR related orphan receptor A)
- SOX11 (SRY-box transcription factor 11)
- SOX15 (SRY-box transcription factor 15)
- SOX17 (SRY-box transcription factor 17)
- SOX18 (SRY-box transcription factor 18)
- SOX4 (SRY-box transcription factor 4)
- SRY (sex determining region Y)
- TAL2 (TAL bHLH transcription factor 2)
- TFAP2C (transcription factor AP-2 gamma)
- TFAP2D (transcription factor AP-2 delta)
- VSX1 (visual system homeobox 1)
- VSX2 (visual system homeobox 2)
- ZFP91 (ZFP91 zinc finger protein, atypical E3 ubiquitin ligase)
- ZNF579 (zinc finger protein 579)
- ZNF609 (zinc finger protein 609)

Genes annotated directly: enables, IBA; IEA; ISS (4):
POU1F1, SOX9, STAT1, TP53

Shown not to apply (4):
- DMRTC1B (DMRT like family C1B): enables, IBA
- DMRTC2 (DMRT like family C2): enables, IBA
- PASD1 (PAS domain containing repressor 1): enables, IBA
- TFDP3 (transcription factor Dp family member 3): enables, IBA

Further genes annotated to more specific terms (189):
F6YI58, LOC720024, TGIF2, STEEP1, NR1I3, PPARA, THRB, E4F1, FOXP1, GRHL2, ZNF775, DDIT3, ZNF652, BCL11B, NFIL3, NR1I2, HIC2, GMEB2, RPS3, ZNF648, ZBTB10, ZBTB14, ZC3H6, VDR, ZBTB5,
INSM1, TFAP2A, RORB, KMT2D, ZBTB32, PLAG1, NR2F6, PAQR7, AHR, ZNF692, NR5A2, IKZF3, RARG, BCL6B, RARB, RXRG, PDE3A, SNAI1, GMEB1, FOXP4, TGIF2LX, PGR, ZNF691, TFCP2L1, REPIN1,
LOC100425088, NR2C2, RORC, FOXP2, ESR1, ZNF526, NFYB, ZNF337, NR3C1, ZNF224, ZNF639, LOC698907, SOX21, KCNIP3, A0A5F7ZXU2, RXRB, ZNF225, ZBED4, USF3, ZNF362, NR2F1, ESR2, ZBTB6, KRABD4, ZBTB49,
MECOM, ESRRG, TBX15, AHRR, LOC114669762, ZNF800, ZNF395, ZNF470, PRDM1, NR1D1, NR2C1, NR2E3, MTF1, NR6A1, LOC100427466, RXRA, PLSCR1, ZC3H8, TRPS1, LOC695478, ABHD2, IKZF5, REST, ZGPAT, PPARG,
BCL11A, NR1D2, ZBTB37, FOXH1, ZNF668, ZBTB20, CTCFL, ZNF175, ATF5, ZNF350, PATZ1, BCL6, ZBTB17, PAQR8, RFXAP, ZC3H4, ZBTB16, HSF2, ZFX, ZNF410, GFI1B, ZNF510, TGIF1, TFAP2E, ZBTB34,
MEIS2, THRA, SAMD7, HNF4G, ZNF276, ZBTB12, ZBTB39, AEBP1, LOC693611, SOX3, F7FBW6, FEZF2, AR, GFI1, ZBTB26, ZNF623, RFXANK, GPER1, ZNF148, GRHL1, OR51E2, ZBTB25, LOC711652, ZBTB2, ZBED1,
THAP11, PRDM16, GTF2I, ZNF711, FEZF1, RARA, PPARD, ESRRB, ZNF485, ZBTB33, ZNF329, ZNF750, PLAGL1, ZBTB35, THAP1, ESRRA, UBP1, TFCP2, NR2F2, ZBTB41, ZNF512B, ZBED2, MEIS3, GTF2IRD1, NR1H4,
ZBTB46, RREB1, ZNF572, INSM2, ZNF239, ZBTB45, FOXR1, PBX4, ZNF281, A0A1D5QGN1, ZFP3, ZNF568, NR3C2, ZNF784
